herpes zoster
Danio rerio, Alliance of Genome Resources disease annotations

A viral infectious disease that results in infection located in nerve fiber, has material basis in Human herpesvirus 3 (Varicellovirus humanalpha3), which reactivates after appearing as chickenpox in childhood. The virus is transmitted by direct contact with the rash, which can develop into chickenpox in newly-infected individuals. The infection has symptom rash which is followed by blisters, has symptom headache, has symptom fever, has symptom malaise, has symptom itching, has symptom burning pain, and has symptom paresthesia.

Identifier: DOID:8536
Synonyms: herpes zona; shingles; zona; zoster
Parent terms: is a nervous system disease; is a Varicella Zoster infection
Evidence codes: IEA electronic annotation

Associated genes (5):
- f2 (coagulation factor II, thrombin): implicated via orthology, IEA based on F2 (Hsa)
- il10 (interleukin 10): marker via orthology, IEA based on IL10 (Hsa)
- il4 (interleukin 4): marker via orthology, IEA based on IL4 (Hsa)
- tnfa (tumor necrosis factor a (TNF superfamily, member 2)): marker via orthology, IEA based on TNF (Hsa)
- tnfb (tumor necrosis factor b (TNF superfamily, member 2)): marker via orthology, IEA based on TNF (Hsa)
